Organism: Danio rerio
Source: ZFIN single-gene phenotypes, by affected structure or process
Aspect: biological process

Genes whose perturbation gives this phenotype (5):
- asah1b (N-acylsphingosine amidohydrolase 1b): (decreased process quality) WT + MO1-asah1b ZDB-PUB-120702-10
- col6a3 (collagen, type VI, alpha 3): (disrupted) WT + MO2-col6a3 ZDB-PUB-150526-6
- gas7a (growth arrest specific 7a): (decreased occurrence) TU + MO2-gas7a ZDB-PUB-121102-19
- nos1 (nitric oxide synthase 1 (neuronal)): (increased occurrence) WT + MO1-nos1 ZDB-PUB-101222-37
- prdm14 (PR domain containing 14): (process quality) prdm14<gd1Gt/gd1Gt> ZDB-PUB-121127-3; (process quality) WT + MO1-prdm14 ZDB-PUB-121127-3

Further genes annotated to more specific terms (3):
- plxna3 (plexin A3)
- robo2 (roundabout, axon guidance receptor, homolog 2 (Drosophila))
- tot

Phenotype: collateral sprouting
The process in which outgrowths develop from the shafts of existing axons.
Identifier: GO:0048668
Parent terms: is a developmental cell growth; is a developmental growth involved in morphogenesis; part of axonogenesis
Child terms with annotated genes: collateral sprouting in absence of injury (3)
